Alkaliptosis suppressors, FerrDb: gene and evidence
Organism: Homo sapiens

RAC1: Consequently, targeting macropinocytosis through pharmacological approaches (e.g. using EIPA or EHoP-016) or genetic interventions (e.g. RAC1 knockdown) effectively enhances JTC801-induced alkaliptosis in human PDAC cells [RAC1 inhibits Alkaliptosis; deduced; PMID 39008332]
STAT3: Consequently, the pharmacological or genetic inhibition of STAT3 restores the sensitivity of ATP6V0D1-deficient cells to alkaliptosis in vitro or in suitable mouse models [STAT3 inhibits Alkaliptosis; validated; PMID 36640329]
ITCH: ITCH inhibits alkaliptosis in human pancreatic cancer cells through YAP1-dependent SLC16A1 activation [ITCH inhibits Alkaliptosis; validated; PMID 39179170]
SLC16A1: YAP1 inhibits alkaliptosis by inducing SLC16A1 expression [SLC16A1 inhibits Alkaliptosis; deduced; PMID 39179170]
YAP1: YAP1 inhibits alkaliptosis by inducing SLC16A1 expression [YAP1 promotes SLC16A1, SLC16A1 inhibits Alkaliptosis; validated; PMID 39179170]
CA9: In contrast, the knockdown of RELA or the overexpression of CA9 (Fig. 3C) diminished JTC801-induced cell death (Fig. 3D) and intracellular pH upregulation (a central event of alkaliptosis [15]) (Fig. 3E) in venetoclax-resistant HL60 cells [CA9 inhibits Alkaliptosis; deduced; PMID 34034094]
